Organism: Schizosaccharomyces pombe
Source: Gene Ontology annotations
Aspect: molecular function
Evidence codes: IBA biological aspect of ancestor

Genes annotated directly (1):
- bun62 (WD repeat-containing protein): enables, IBA

GO term: deubiquitinase activator activity
Binds to and increases the activity of a deubiquitinase.
Identifier: GO:0035800
Parent terms: is a peptidase activator activity
